Disease: oculoectodermal syndrome
Species: Homo sapiens
Database: Rat Genome Database disease ontology annotations
Description: An ectodermal dysplasia characterized by epibulbar dermoids and aplasia cutis congenita that has material basis in somatic mosaic mutation in the KRAS gene on chromosome 12p12.1.
Identifier: DOID:0111705
Synonyms: aplasia cutis congenita-epibulbar dermoids syndrome; Aplasia Cutis Congenita with Epibulbar Dermoids; oculoectodermal syndrome, somatic; OES; Toriello-Lacassie-Droste syndrome
Parent terms: is a ectodermal dysplasia; is a dermoid cyst
Evidence codes: IAGP association of genotype and phenotype

Genes annotated directly (1):
- KRAS (KRas proto-oncogene, GTPase): IAGP from OMIM; IAGP from ClinVar PMID:15696205; IAGP from ClinVar PMID:20147967; 1 more
